positive regulation of protein localization to Cajal body
Rattus norvegicus, Gene Ontology annotations

Any process that activates or increases the frequency, rate or extent of protein localization to Cajal body.

Identifier: GO:1904871
Synonyms: positive regulation of protein localisation in Cajal body; positive regulation of protein localisation to Cajal body; positive regulation of protein localization in Cajal body; up regulation of protein localisation in Cajal body; up regulation of protein localisation to Cajal body; up regulation of protein localization in Cajal body
Parent terms: is a positive regulation of protein localization to nucleus; is a regulation of protein localization to Cajal body
Regulates: positively regulates protein localization to Cajal body
Aspect: biological process
Evidence codes: ISO sequence orthology; ISS sequence or structural similarity

Genes annotated directly (2):
- Mepce (methylphosphate capping enzyme): involved in, ISO
- Larp7 (La ribonucleoprotein 7, transcriptional regulator): involved in, ISS; ISO
